GNF-PF-1134
Homo sapiens, DGIdb

Targets (7):
- ATAD5 (ATPase family AAA domain containing 5): DTC
- GMNN (geminin DNA replication inhibitor): DTC
- HSP90AA1 (heat shock protein 90 alpha family class A member 1): DTC
- MAPT (microtubule associated protein tau): DTC
- POLH (DNA polymerase eta): DTC
- SMAD3 (SMAD family member 3): DTC
- VDR (vitamin D receptor): DTC
